# organism metabolism processing variant WBPhenotype:0000027

Organism: Caenorhabditis elegans
Source: WormEnrichr library Phenotypes WormBase 2018
Set type: genes associated with a phenotype

Genes (9):
cgt-3, mmaa-1, pcyt-1, ldh-1, cept-1, mmab-1, gpdh-3, rars-1, mmcm-1
